Organism: Sus scrofa
Source: Gene Ontology annotations
Aspect: biological process
Evidence codes: IEA electronic annotation

Genes annotated directly (2):
- ABCB9 (ATP binding cassette subfamily B member 9): involved in, IEA
- SLC15A1 (solute carrier family 15 member 1): involved in, IEA

Further genes annotated to more specific terms (10):
- GJA1 (gap junction protein alpha 1)
- SLC15A3 (solute carrier family 15 member 3)
- SLC15A2 (solute carrier family 15 member 2)
- SLC25A40 (solute carrier family 25 member 40)
- ABCC5 (ATP binding cassette subfamily C member 5)
- ABCB10 (ATP binding cassette subfamily B member 10)
- SLC15A4 (solute carrier family 15 member 4)
- MFSD1 (major facilitator superfamily domain containing 1)
- SLC25A39 (solute carrier family 25 member 39)
- ABCC1 (ATP binding cassette subfamily C member 1)

GO term: oligopeptide transmembrane transport
The process in which an oligopeptide is transported across a membrane. Oligopeptides are molecules that contain a small number (2 to 20) of amino-acid residues connected by peptide linkages.
Identifier: GO:0035672
Synonyms: oligopeptide membrane transport
Parent terms: is a oligopeptide transport; is a transmembrane transport
Child terms with annotated genes: dipeptide transmembrane transport (4); tripeptide transmembrane transport (5); oligopeptide export from mitochondrion (1); oligopeptide import across plasma membrane (3)
